microRNA: mmu-miR-145a-5p
Species: Mus musculus
Database: DIANA-TarBase v9

Targets supported by HITS-CLIP (323):
Katnbl1, Fmnl3, Ctsh, Lpl, Rock1, Golph3, Mfsd8, Zfp938, Atp5pb, Elp1, Stk35, Med1, Fetub, Hs1bp3, Siae, Sirt7, Tbcel, Wwp1, Ubap1, Slc38a4, Serpina3n, Svil, Huwe1, Ppp1cb, Cth,
Klf15, Mcl1, Acad11, Egr1, Dpys, Aox1, Nucb1, Serpina1b, Plagl2, Sec62, Wwc1, Steap4, Scd1, Lyn, Tnrc6b, Sntb1, Usp22, Uqcrc2, Calu, Rsrc2, Igbp1, Pgd, Sec31a, Dmd, Aass,
Kdm5d, Vps35, E130308A19Rik, Foxn2, Ecpas, Acap2, Hsp90b1, Ccdc47, Gm4952, Gck, Rlim, Egfr, Ppp2r2a, Pxmp2, Mal2, Lrp1, Cdc27, Spag9, Thada, Fabp4, Ndufv3, Htt, Alg5, Pls3, Ap1b1,
Tat, Exoc6, Pigu, Fmnl2, Pcnx3, Ahcyl, Spop, Jpt1, Cct4, Copb1, Ddx10, Smc2, Plin5, Tigd2, Xkr9, Col6a3, Zc3h7b, Crip2, Bzw1, Lig3, Nectin1, Mmachc, Prodh2, Washc3, Inafm2,
Yipf5, Tns1, Ulbp1, Fgb, Tpm2, Aldh1a1, Usp16, Txlnb, Ptprb, Frs2, Akr1c6, Kctd6, Crkl, Slc10a2, Kifbp, Slc16a1, Cd74, Apob, Id3, Cand2, Bltp1, Baz2a, Lamp2, Prkd3, Gpd1,
Pum1, Celf1, Prps1l3, Cltc, Abhd17b, Rab3gap1, Wdr7, Sel1l, Erp44, Atp5f1e, Tor1aip2, Pon1, Synrg, Perp, Dffa, Hadha, Slco1a4, Gm44502, Fabp1, Otc, Rab7, Gspt1, Cog1, Mphosph9, Osbpl1a,
Rtn4ip1, Dhx9, Bltp3b, Azin1, Ttn, Sdf4, Trappc9, Znfx1, Yif1a, Edc3, Nfkbib, Mib1, Fastkd1, Kpnb1, Cipc, Ogdh, Wdfy3, Scarb2, Mov10, Ino80d, Dock4, Pdp2, Ube2r2, Taco1, Kdm5c,
Napa, Sfpq, Tmprss6, Elovl6, Decr1, Cse1l, Fgg, Styxl2, Vnn1, Arhgap12, Prox1, Uhrf2, Melk, Pik3c2a, Bdh1, Corin, Uba6, Mical3, Vps13b, Chd7, Ddi2, Wasl, Gm50388, Rnf213, Ap2s1,
Cap1, Cyp3a11, Acaca, Iqgap2, Prune2, Fads2, Asgr2, Trpc4ap, Fbxl7, Maob, Xiap, Scap, Ttc28, Zfp292, Sec24c, Mthfd1, Nrdc, Sec23b, Nudt7, Tln1, Washc5, Aldh6a1, Klhl15, Trappc3, Sptlc2,
Mccc1, Ywhah, Evi5, Myo18a, Stat2, Exoc4, Col4a2, Ddx3y, Fh1, Nbeal1, Rsc1a1, Ufc1, Trio, Ccs, Arf5, Pik3cb, Cnn3, Wls, Zzz3, Gng5, Lrig3, Sik2, Rhobtb1, Pde4dip, Prkcd,
Dars1, Prkaca, Kdsr, Tgds, Gpi1, Gstt1, Ogt, Usp47, Neo1, Arid2, Rreb1, Flnb, Ghr, Pcmtd2, Pcbd1, Pnpla8, Cdc50a, Hc, Ugp2, Atrn, Dsp, Ireb2, Shmt2, Aldh1l1, Pdzd8,
Uxs1, Dcun1d4, Acss1, Ptprk, Nin, Rigi, Ces1d, Kyat1, Agpat2, Akr1a1, Acly, C1d, Rbm15, Tmx4, Lpcat3, Get4, Slc38a2, Nufip2, Uri1, Arf6, Slc25a25, Gpatch2, Tdp2, Ranbp2, Dcaf8,
Ctsb, Ndufb6, Ubr4, B4gat1, A1cf, Sptbn1, Orc4, Cnot6l, Tymp, Aebp2, Birc6, Usp19, Chsy3, Mtr, Usp32, Kif1b, Myo10, Eif4g1, Cpt1b, Mios, Flna, Snx5, Cpeb2

Targets supported by Microarrays (5):
Cdk6, Prkar2a, Slc71a2, Snx12, Washc4

Targets supported by qCLASH (2):
Rtkn Sez6l

Targets supported by qPCR (5):
Casp9 Grb2 Irak1 Pak1 Srf
